MPP2
Homo sapiens, Enrichr library BioPlex 2017

Set type: proteins that physically interact with the named protein or belong to its complex
Resource: http://bioplex.hms.harvard.edu/

Genes (12):
ARMC8, CDA, CYP2S1, DLG1, GID4, ISOC2, LIN7A, LIN7B, LIN7C, NGB, PALS2, SLC20A1
